Organism: Caenorhabditis elegans
Source: Gene Ontology annotations
Aspect: biological process
Evidence codes: IBA biological aspect of ancestor

Genes annotated directly (1):
- Y69A2AL.2 (Phospholipase A2): involved in, IBA

Further genes annotated to more specific terms (4):
pgs-1, Y71F9B.2, acl-3, crls-1

GO term: phosphatidylglycerol metabolic process
The chemical reactions and pathways involving phosphatidylglycerols, any of a class of phospholipids in which the phosphatidyl group is esterified to the hydroxyl group of glycerol. They are important constituents of cell membranes.
Identifier: GO:0046471
Synonyms: phosphatidylglycerol metabolism
Parent terms: is a glycerophospholipid metabolic process
Child terms with annotated genes: phosphatidylglycerol biosynthetic process (3); cardiolipin metabolic process (4)
